# FABP5

Organism: Homo sapiens
Source: Harmonizome dataset Pathway Commons Protein-Protein Interactions
Set type: interacting protein
Association: protein-protein associations from low-throughput or high-throughput protein-protein interaction data
Measurement: association by data aggregation

fatty acid binding protein 5 (psoriasis-associated). This gene encodes the fatty acid binding protein found in epidermal cells, and was first identified as being upregulated in psoriasis tissue. Fatty acid binding proteins are a family of small, highly conserved, cytoplasmic proteins that bind long-chain fatty acids and other hydrophobic ligands. FABPs may play roles in fatty acid uptake, transport, and metabolism. Polymorphisms in this gene are associated with type 2 diabetes. The human genome contains many pseudogenes similar to this locus.[provided by RefSeq, Feb 2011] (NCBI Entrez Gene Database, 2171)

Genes (106):
- AHCYL1 (adenosylhomocysteinase like 1)
- AHCYL2 (adenosylhomocysteinase like 2)
- AHNAK (AHNAK nucleoprotein)
- ALB (albumin)
- ANO5 (anoctamin 5)
- AP2A1 (adaptor related protein complex 2 subunit alpha 1)
- AP2B1 (adaptor related protein complex 2 subunit beta 1)
- ASPRV1 (aspartic peptidase retroviral like 1)
- ATG5 (autophagy related 5)
- ATG7 (autophagy related 7)
- ATP5F1A (ATP synthase F1 subunit alpha)
- AURKA (aurora kinase A)
- CALML3 (calmodulin like 3)
- CALML5 (calmodulin like 5)
- CAND1 (cullin associated and neddylation dissociated 1)
- CDK2 (cyclin dependent kinase 2)
- CDSN (corneodesmosin)
- CEP57 (centrosomal protein 57)
- COPG1 (coat protein complex I subunit gamma 1)
- CSTA (cystatin A)
- DCAF1 (DDB1 and CUL4 associated factor 1)
- DNAJB11 (DnaJ heat shock protein family (Hsp40) member B11)
- DNAJB6 (DnaJ heat shock protein family (Hsp40) member B6)
- DSC1 (desmocollin 1)
- EGFR (epidermal growth factor receptor)
- EIF1B (eukaryotic translation initiation factor 1B)
- EPB41 (erythrocyte membrane protein band 4.1)
- ERCC1 (ERCC excision repair 1, endonuclease non-catalytic subunit)
- ERCC4 (ERCC excision repair 4, endonuclease catalytic subunit)
- ERRFI1 (ERBB receptor feedback inhibitor 1)
- EZH2 (enhancer of zeste 2 polycomb repressive complex 2 subunit)
- F7 (coagulation factor VII)
- FLG (filaggrin)
- GGCT (gamma-glutamylcyclotransferase)
- GH1 (growth hormone 1)
- GPS1 (G protein pathway suppressor 1)
- GRB2 (growth factor receptor bound protein 2)
- H4C6 (H4 clustered histone 6)
- HNF1A (HNF1 homeobox A)
- HP (haptoglobin)
- HSPA1L (heat shock protein family A (Hsp70) member 1 like)
- HSPA2 (heat shock protein family A (Hsp70) member 2)
- HSPA5 (heat shock protein family A (Hsp70) member 5)
- HSPA8 (heat shock protein family A (Hsp70) member 8)
- HSPA9 (heat shock protein family A (Hsp70) member 9)
- HSPB1 (heat shock protein family B (small) member 1)
- IGHA1 (immunoglobulin heavy constant alpha 1)
- IGHM (immunoglobulin heavy constant mu)
- IGKV1-5 (immunoglobulin kappa variable 1-5)
- IGLC1 (immunoglobulin lambda constant 1)
- IKBKE (inhibitor of nuclear factor kappa B kinase subunit epsilon)
- IPO7 (importin 7)
- KEAP1 (kelch like ECH associated protein 1)
- KPNA1 (karyopherin subunit alpha 1)
- KPNA3 (karyopherin subunit alpha 3)
- KPNA4 (karyopherin subunit alpha 4)
- KRT4 (keratin 4)
- MAGED1 (MAGE family member D1)
- MCC (MCC regulator of Wnt signaling pathway)
- MKLN1 (muskelin 1)
- MMP14 (matrix metallopeptidase 14)
- MSH2 (mutS homolog 2)
- MYH11 (myosin heavy chain 11)
- MYO1C (myosin IC)
- NCAPD3 (non-SMC condensin II complex subunit D3)
- NELL1 (neural EGFL like 1)
- NUP153 (nucleoporin 153)
- NUP50 (nucleoporin 50)
- ONECUT1 (one cut homeobox 1)
- PGAM5 (PGAM family member 5, mitochondrial serine/threonine protein phosphatase)
- PPP2R2A (protein phosphatase 2 regulatory subunit Balpha)
- PPP2R3A (protein phosphatase 2 regulatory subunit B''alpha)
- PRKAB1 (protein kinase AMP-activated non-catalytic subunit beta 1)
- PRKCI (protein kinase C iota)
- RANBP9 (RAN binding protein 9)
- RANGAP1 (Ran GTPase activating protein 1)
- RIPK2 (receptor interacting serine/threonine kinase 2)
- RPS18 (ribosomal protein S18)
- RPS4X (ribosomal protein S4 X-linked)
- S100A7 (S100 calcium binding protein A7)
- S100A8 (S100 calcium binding protein A8)
- SERPINA1 (serpin family A member 1)
- SERPINB4 (serpin family B member 4)
- SERPINB5 (serpin family B member 5)
- SHC1 (SHC adaptor protein 1)
- SLC25A13 (solute carrier family 25 member 13)
- SLC3A2 (solute carrier family 3 member 2)
- SLX4 (SLX4 structure-specific endonuclease subunit)
- SLX4IP (SLX4 interacting protein)
- SQSTM1 (sequestosome 1)
- STK24 (serine/threonine kinase 24)
- SUSD1 (sushi domain containing 1)
- TF (transferrin)
- TGM3 (transglutaminase 3)
- TIMM44 (translocase of inner mitochondrial membrane 44)
- TRAF6 (TNF receptor associated factor 6)
- TUBA1A (tubulin alpha 1a)
- TUBGCP3 (tubulin gamma complex component 3)
- TUFM (Tu translation elongation factor, mitochondrial)
- UBASH3B (ubiquitin associated and SH3 domain containing B)
- UBC (ubiquitin C)
- UBE2O (ubiquitin conjugating enzyme E2 O)
- UBE4B (ubiquitination factor E4B)
- UBR5 (ubiquitin protein ligase E3 component n-recognin 5)
- VHL (von Hippel-Lindau tumor suppressor)
- ZYX (zyxin)

Link: http://www.ncbi.nlm.nih.gov/gene/2171
